# Intracranial Meningioma

Organism: Homo sapiens
Source: Harmonizome dataset DisGeNET Gene-Disease Associations
Set type: disease
Association: gene-disease associations curated from genetic association studies
Measurement: genetic association by data aggregation from genome-wide association and other genetic association studies

Genes (38):
- ABCB1 (ATP binding cassette subfamily B member 1)
- AKT1 (AKT serine/threonine kinase 1)
- ALAD (aminolevulinate dehydratase)
- ALCAM (activated leukocyte cell adhesion molecule)
- ARMC5 (armadillo repeat containing 5)
- ATM (ATM serine/threonine kinase)
- AXIN1 (axin 1)
- BAP1 (BRCA1 associated deubiquitinase 1)
- CASP9 (caspase 9)
- CEBPZ (CCAAT enhancer binding protein zeta)
- COX8A (cytochrome c oxidase subunit 8A)
- CST3 (cystatin C)
- CSTB (cystatin B)
- CTSL (cathepsin L)
- ERBB3 (erb-b2 receptor tyrosine kinase 3)
- FSCN1 (fascin actin-bundling protein 1)
- GJA1 (gap junction protein alpha 1)
- HES1 (hes family bHLH transcription factor 1)
- IGF2 (insulin like growth factor 2)
- MLH1 (mutL homolog 1)
- MLLT10 (MLLT10 histone lysine methyltransferase DOT1L cofactor)
- MME (membrane metalloendopeptidase)
- MMP2 (matrix metallopeptidase 2)
- MSH2 (mutS homolog 2)
- NDRG2 (NDRG family member 2)
- NF2 (NF2, moesin-ezrin-radixin like (MERLIN) tumor suppressor)
- NTHL1 (nth like DNA glycosylase 1)
- PDGFB (platelet derived growth factor subunit B)
- PECAM1 (platelet and endothelial cell adhesion molecule 1)
- PGR (progesterone receptor)
- PTEN (phosphatase and tensin homolog)
- SMARCB1 (SWI/SNF related BAF chromatin remodeling complex subunit B1)
- SMO (smoothened, frizzled class receptor)
- SUFU (SUFU negative regulator of hedgehog signaling)
- TBC1D9 (TBC1 domain family member 9)
- TP53 (tumor protein p53)
- TYMS (thymidylate synthetase)
- VEGFA (vascular endothelial growth factor A)

Link: https://www.disgenet.org/browser/0/1/0/C0349604
